Gene list: 20062080-Table2
Species: Homo sapiens
Database: Harmonizome dataset GeneSigDB Published Gene Signatures
Study: PMID:20062080
Link: http://genesigdb.org/genesigdb/signaturedetail.jsp?signatureId=20062080-Table2
Set type: PubMedID
Association: gene-PubMedID associations by PubMedID of publication reporting gene signature
Measurement: association by data aggregation

Genes (7):
- AKR1C2 (aldo-keto reductase family 1 member C2)
- EMP1 (epithelial membrane protein 1)
- GRTP1 (growth hormone regulated TBC protein 1)
- IL1R1 (interleukin 1 receptor type 1)
- KLF4 (KLF transcription factor 4)
- PLPP3 (phospholipid phosphatase 3)
- SLIT3 (slit guidance ligand 3)
